# PRKAA2

Organism: Homo sapiens
Source: miEAA, NPInter mature

microRNAs (20):
hsa-miR-146a-3p, hsa-miR-146b-3p, hsa-miR-182-3p, hsa-miR-25-3p, hsa-miR-3159, hsa-miR-32-3p, hsa-miR-363-3p, hsa-miR-367-3p, hsa-miR-410-3p, hsa-miR-421, hsa-miR-4282, hsa-miR-4328, hsa-miR-495-3p, hsa-miR-5688, hsa-miR-577, hsa-miR-578, hsa-miR-656-3p, hsa-miR-7153-5p, hsa-miR-92a-1-5p, hsa-miR-92b-3p
